# PD178838

Organism: Homo sapiens
Source: Probes & Drugs

Targets (4):
- OPRL1 (opioid related nociceptin receptor 1): cellular pActivity 6.87
- OPRM1 (opioid receptor mu 1): cellular pActivity 6.35
- OPRD1 (opioid receptor delta 1): cellular pActivity 4.82
- OPRK1 (opioid receptor kappa 1): cellular pActivity 5.99
